neural crest cell delamination (GO:0036032)
Gallus gallus, miEAA, GO Annotations indirect mature

microRNAs (1):
gga-miR-221-3p
